# PMC7782507-41416 2020 1095 MOESM1 ESM.docx-4-ZNF674-AS1 ZNF674

Organism: Homo sapiens
Source: Enrichr library Rummagene transcription factors
Set type: gene sets mined from supplementary tables of open-access papers
Resource: https://rummagene.com/

Genes (73):
ACO1, ADAM12, ADAM22, ALCAM, ALPK2, ALX1, B4GALT6, BACH1, BIRC3, BMERB1, C3, CCDC186, CCDC33, CD274, CDC14A, CNOT6, CTSS, CYTH1, DBP, DNAJB5, DOP1B, DRAM1, EHD3, ERCC2, FOXO1,
GNB4, GPALPP1, HAS3, HDGFL3, HOXB13, ITGA3, ITGA5, JUN, KLF7, LRIG1, LY6K, MACROD2, MT1X, MT2A, MYBL1, NFKBIZ, PDGFC, PDLIM7, PTPN14, RASD2, RBMX, RCBTB2, SHB, SLC9A7, SMIM8,
SMS, SOBP, SPDL1, SPEG, STRA6, TBC1D10A, TCF7L1, TNIP1, TRIM34, UCN2, ZEB1, ZNF235, ZNF260, ZNF324, ZNF324B, ZNF354B, ZNF486, ZNF506, ZNF585A, ZNF585B, ZNF679, ZNF722, ZNF735

Study: PMC7782507
